Organism: Xenopus tropicalis
Source: Gene Ontology annotations
Aspect: molecular function
Evidence codes: IBA biological aspect of ancestor; IEA electronic annotation

Genes annotated directly (1):
- chrnd (cholinergic receptor, nicotinic delta): enables, IEA

Genes annotated directly: enables, IBA (18):
- gria3 (glutamate receptor, ionotropic, AMPA 3)
- grik5 (glutamate receptor, ionotropic, kainate 5)
- grin2a (glutamate receptor, ionotropic, N-methyl D-aspartate 2A)
- gria1 (glutamate receptor, ionotropic, AMPA 1)
- grin2c (glutamate receptor, ionotropic, N-methyl D-aspartate 2C)
- gria2 (glutamate receptor, ionotropic, AMPA 2)
- grik4 (glutamate receptor, ionotropic, kainate 4)
- grik1 (glutamate receptor, ionotropic, kainate 1)
- grik3 (glutamate receptor, ionotropic, kainate 3)
- dedd2 (death effector domain containing 2)
- grid1 (glutamate receptor, ionotropic, delta 1)
- grin2d (glutamate receptor, ionotropic, N-methyl D-aspartate 2D)
- grik5l (glutamate ionotropic receptor kainate type subunit 5 like)
- grid2 (glutamate receptor, ionotropic, delta 2)
- gria4 (glutamate receptor, ionotropic, AMPA 4)
- grin3b (glutamate receptor, ionotropic, N-methyl-D-aspartate 3B)
- grik2 (glutamate receptor, ionotropic, kainate 2)
- grin2b (glutamate receptor, ionotropic, N-methyl D-aspartate 2B)

Further genes annotated to more specific terms (18):
chrna1, chrna1.2, chrna10, chrna2, chrna3l, chrna4, chrna5, chrna6, chrna7, chrna9, chrnb1, chrnb2, chrnb3, chrnb4, chrne, chrng, LOC100487782, LOC101732933

GO term: transmitter-gated monoatomic ion channel activity involved in regulation of postsynaptic membrane potential
Any transmitter-gated ion channel activity that is involved in regulation of postsynaptic membrane potential.
Identifier: GO:1904315
Parent terms: is a transmitter-gated monoatomic ion channel activity
Child terms with annotated genes: acetylcholine-gated monoatomic cation-selective channel activity (19)
